Organism: Homo sapiens
Source: Harmonizome dataset TargetScan Predicted Conserved microRNA Targets
Set type: microRNA
Association: target gene-microRNA associations predicted using conserved miRNA seed sequences
Measurement: association by computational motif search

Genes (1145):
SLC18A2 KRTAP1-5 GLTP CKAP4 FOXJ2 MCTS1 IER5L C4orf33 RNF145 KRTAP9-9 KLHL25 RAPH1 BHLHE40 LSM7 RALYL DIPK2A PRICKLE1 CDH6 RAP1GDS1 GJA5 MEX3C STIL PPM1E MKLN1 FAM107B
DHFR CADM1 DIP2A OTP CYP4X1 TSR2 FBXO45 ISL2 RFLNA CBX1 UHRF2 NOL4L PKD2 FAM120A KCNJ16 RPRD1A CFAP298 RAVER2 ZNF664-RFLNA ASPA PTAFR TNFSF15 RWDD1 HOMER2 PCOLCE2
NTRK3 MEX3D C3orf38 CNRIP1 RGS4 TNKS2 CWH43 SCARF2 FCHO2 JAKMIP1 SCFD1 ZNF704 ACOX1 RPRM JPH1 TMX1 UTP18 TCEAL1 RAC1 NDUFA1 TUBB3 CASP6 PCDHB5 NDST2 SMAP2
GTF3C3 PTPRK CD47 TFEC FBXW11 SLC35A4 PDX1 SPMIP4 CHSY1 ZNRF1 MAGEF1 FAM120C TULP4 TBXAS1 MPP7 TCEAL7 NALF1 DIRAS3 CCBE1 GJB5 GJB4 SAP30L RWDD4 ZDHHC9 GRHL2
PIGU PLVAP AKAP7 KRTAP7-1 SYNCRIP RYK NIPBL ERO1B HSPG2 MAN1A1 BRD4 ZSCAN2 SMG6 JMJD1C NCBP3 LMO3 YES1 MTMR6 YTHDF1 CDKL4 MVB12B SRPK3 MTF1 RSBN1L ZNF300
STARD3NL FERMT2 PLEKHF1 KRTAP17-1 SSR3 LIMS1 SMG5 DNAJB4 RHEB NRXN1 TSHZ2 UPK3A CDK5RAP3 ELAVL2 SPARCL1 GABARAPL2 HIF1AN FBXO11 WWOX GRIA4 ITGB4 PPHLN1 CCDC184 TMEM135 CEBPG
AHSG MAP4K5 PASD1 SLIT1 CAMK1G HMGN5 PGAP3 DENND5A NUDT7 SCG5 INHBE SMARCAD1 RNF13 PPP2R5B GPR85 SLC60A1 SCAMP1 TMED7 KLF4 CLIC5 URGCP LRRC8E NAB1 ARPC3 CDC42BPA
CARNMT1 DYNLT5 KBTBD2 KLHDC10 MATN1 LSS SULT1C2 PAIP2 SLC25A26 ATG9A PLIN3 SYT11 COL13A1 CDIPT CTSS ACSBG1 PPID ZFPM1 AMOTL2 TSLP SHLD1 NEDD4L FXYD7 LPGAT1 KREMEN1
LMO2 GLYR1 LRIT3 CNTN3 TSPAN4 PDXP USP36 MBP TMEM87B DCHS1 MICAL2 CHD1 IL2RB FAM89A TPM2 TRIL SLC25A11 BNC1 HIGD2A EPHA5 ZC3H12A EGR2 SCRN2 PHLDA2 RORB
CBR3 PCGF5 MACIR DCUN1D5 DUSP4 ARPP19 CCDC50 PALS1 VPS50 LEMD2 IL24 MAPK4 SC5D TGFA SWAP70 TMEM108 JAG1 MLLT10 POGLUT1 CTSG AMOTL1 JPH4 PAFAH1B1 ADAMTS17 CELF5
TWSG1 FAM20B PWWP2A CLP1 DPYSL2 PSCA DCP1A CRTC2 HCN1 DUSP6 SUDS3 TRABD2B DLX3 HK2 TTC21B CDCA7 NUP98 IREB2 SGCD POFUT3 NKTR KNSTRN RAF1 IL2 PCDH11Y
USP47 FMO5 CCP110 TRIM59 CAMK2G RSBN1 LTAP1 EYA1 SP1 NMNAT2 KALRN EIF2AK3 NKX2-2 PPP2R2A RTTN DLGAP1 LRRC4 TCTN2 TCEA1 RECK KCNK13 CHRDL1 XPO7 CLCN2 VAMP7
EDEM3 TMT1B HELZ BCL2L2 RAB22A FZD3 ARID5B PRDM10 COQ7 SHISA2 MBTPS2 SP7 IQCK TIPARP GOSR1 CAPN12 SYK SLC12A2 IGF1R FGF1 KLK6 CTDSP2 COQ6 CEP20 MCM2
NF2 N4BP2 BMF IP6K3 RNF122 SIAH2 IGFBP5 JMJD6 CHRDL2 PLS1 METTL17 GFI1 TLX3 NEMP1 IZUMO2 RSRP1 PRG4 TRIM37 ANO6 SLC17A6 NLGN4X UBA3 RICTOR SLC22A23 PRIM2
CIMAP1A JAKMIP3 HDAC8 SARNP PIP4K2C RNF146 PGM2L1 MAP3K2 TNFSF4 SDK1 STX2 PLK4 PFDN4 BIRC3 PLEKHB2 DNALI1 LRRC55 ABHD16A ZNF280C LRRC8C ORC6 GPR84 ZMYM6 KRTAP1-1 INTS12
RBM20 ZDHHC20 ANGEL2 MGAT3 LHX1 SFMBT2 TCAF1 ANKIB1 ERGIC2 WASHC4 KANK2 NAT10 MEST SSPN DBT TET2 SIMC1 KHDRBS2 CRH NR2C2 RTN3 ZNF664 THAP2 CD274 UXS1
PAPOLG MTF2 SUCLG2 SORBS1 SIPA1L2 PRUNE2 UPF1 TNFRSF21 S100A14 RBFOX3 EREG ZMYND11 TOMM5 FAM199X TPR DHX36 SESTD1 TMEM129 KCNIP3 FRAS1 TOLLIP TACSTD2 RNPEP TMEM170B ABR
USP43 PHF14 CLEC1A MKNK2 MUC15 C5orf24 UBE4A IGDCC4 MAP3K21 PAPSS2 NKD1 RPGR KMT2E XCL1 SLC25A42 ING5 ENY2 ERRFI1 ZNF24 TSPAN7 TPRA1 BEX2 DCC NCOA5 WDR43
CXCR4 CCDC158 PEDS1 TAF2 SAR1A KLHL26 DIO2 RHO TTLL5 ARHGAP35 SOX13 DNAJC3 FEZ2 RAB11A MRFAP1 PPP1R16B GRID1 PAN3 ARC ITGAM MEIS1 KCNJ5-AS1 SLC25A30 NLGN4Y AFF4
PCM1 LAPTM4A GNA13 TET3 TOP2A H2BC21 LMLN ARRDC4 USP54 KMT2A DPYS TENT4A HOXC6 COG3 PABPC3 C2 TNFRSF12A MKNK1 NAP1L5 GHR SLC22A5 IL31 GPD1L ZNF618 RPL30
OSBPL3 NOD1 S1PR1 KGD4 CHST2 SPRYD7 GCOM1 ARMCX5 MOXD1 UBR3 RPRD2 TUFT1 SNX7 ASB17 RCBTB1 PABPC1 TBC1D8 PPP2R2C NFIB CHMP3 JARID2 ZC3HC1 ARMCX3 SHISA3 PHF5A
RNF138 LONRF2 WASF1 RNF103-CHMP3 RALGAPA1 PID1 MERTK PLEKHG1 AFDN PIM2 TNPO1 FASTKD2 KCNQ3 YPEL4 BLCAP MS4A8 ATAD1 MTREX KLHL3 F2R ZPLD1 MSL1 INTS9 ABCG4 CEPT1
ZBTB43 TAB2 BTG2 ELAC2 BLOC1S6 RUSC2 EED DIS3 NUP210 AURKC GNG2 PRSS56 GPAM SASS6 LPL CLASP1 CNDP1 ANK1 UBASH3B FMN1 GABBR2 TSGA10 RETSAT KLF15 MLLT6
INO80D LRP11 TAF9B SEMA4B DIP2B ZNF76 PCSK6 DROSHA SOD2 GABRR1 CEBPB LLGL2 MEIOB NEUROD2 NDUFB6 MPZ ZSCAN29 PPP1R10 TMEM248 TRIM14 EGFL8 SLC6A7 NR1H2 KDELR2 PPP2R5E
BEST1 FBXO21 INSIG2 LOC200726 ZC3H7B GLG1 NFU1 THOC3 TRIP11 HPCA SSRP1 PPIG HDGF KCNMA1 PAMR1 RASL12 SNX14 U2SURP NUDT12 CTDP1 SCAF4 TKTL1 GCLC RHBDL2 NCAN
PYCR2 DEFB1 SACS TBX6 TRNAU1AP CHST14 SERINC5 CDR2L GATAD2B JMY NPEPPS TRIB1 PRKAA1 SLMAP CXXC1 H1-0 RASAL2 PGRMC1 RSU1 CFAP210 SNRPD1 RTRAF CXCR5 HHLA2 CEP76
CASK IFT57 KIF11 FAM169A PRTG STRIP2 ISG20L2 ENOPH1 DDX43 STAC RPS3 ETAA1 PREB ZNF706 ABHD4 MMP3 INPP5D KIF14 PRKX SP8 ENTREP2 DYNC2H1 IRS2 ARHGAP36 ARID3A
ZDHHC17 DIAPH1 FHDC1 YDJC VPS37B ITPRIPL2 CPT1A USP25 INHBB CACNG2 ABCB10 SLC7A14 MOB4 PDP2 HSPE1-MOB4 PCNX3 SIGMAR1 ACD VAPA CALD1 IGF2BP2 SOST CHD5 CLPTM1 NUDT4
UCN PTMS RPS18 UBN2 ZCRB1 LMX1B CASTOR1 TRIM28 TFDP1 UBR2 DBN1 PTGER3 C8orf48 VEZT HMGXB4 ATG3 ACSL4 PHF19 FBXL14 ANKS1A SHANK3 SPAST GTF2H4 SEMA7A PTBP3
TMEM158 SSH1 TUBG1 MLEC VTA1 DNM2 MFSD2A LIX1 DPP10 NOXA1 SYNGAP1 NSD2 RWDD2A FSHB RHPN1 GCN1 MAP4K4 MINK1 TMEM143 FFAR4 ATP11C POLR2J ELOA CCN1 ARCN1
LRP1 TSKU SMAD5 BCAS1 BMP6 SLC6A8 MIER1 FGFRL1 ADGRL2 PYGO2 MAOA AP3M2 GPBP1 FAM50B SLFNL1 CMTM4 LRIG1 NPL SLC39A5 PDE7B RUNDC3A ALB XRCC1 MPC2 RIMS1
KLHL6 GAB3 ATXN1L NCAPG CCNB1 MTSS2 SORL1 TRIOBP SMARCC1 UBAC1 FAM135A NUFIP2 NAT14 GPAT4 ETNK1 LRRC57 SCARB2 IFIT2 EIF4A2 HNRNPA2B1 ANAPC15 CD2AP SAFB2 PITPNB SPINT2
CHTF8 BEGAIN ST8SIA3 GSPT1 PTP4A1 TIPE3 TSPAN5 JADE2 MRAS RPL7 ARFGEF2 SLC24A4 SELENOH SMARCD1 PLCXD3 ICE1 MB MTCH2 SHISAL1 CDYL SHMT1 ZFX C1orf198 PLPPR2 ZCWPW1
BBS5 HNRNPD EME1 SMAD2 DUSP22 RAB3IL1 NDFIP1 EYA4 VASH2 CYLD CELF2 E2F3 ARID2 GRAMD2B SYT1 SFTA3 CYS1 P3H2 PLP1 DLAT UNC13C TAOK2 PBRM1 FOXK1 PTPN11
KLF3 CUX2 SAP130 CDC27 FARSB FN1 RAB21 MID1 ZMAT3 KLHL32 RPS19 AASS PAF1 ANO1 CHM NHERF2 REV1 RC3H1 ARF3 COG5 RAB6B AURKB RABL3 DNAJB8 GTF2A2
MFAP3L NECTIN2 RALGPS1 NFYA TBC1D9B SAR1B HADHB E2F1 BBS9 BAZ2A ARHGAP17 EPB41L5 SRCIN1 MMP16 ADAMTSL2 TCF7L2 SULT4A1 APC2 CHUK BEND4 UFSP2 SMU1 RILPL1 ALDH5A1 HOOK3
INSC ME2 FZD4 PTBP2 ZFYVE16 C17orf75 ADAMTSL1 HAUS3 MED14 TBR1 SLU7 TRHDE RERE SPA17 CDKL2 TSPAN6 SYT7 MARCKS STAG2 TLK2 PCDH9 CCDC149 RAB1A ICE2 ATP2B1
CDC50A PPP6C PNO1 GAL3ST3 HEPHL1 PDE3B PATJ SNX6 SMOC1 CPNE6 AZIN1 SLITRK4 FUT9 NOVA1 NT5C ANKRD12 FAM76B NFYB USP14 BPNT2 CDC23 EMCN ANKRD17 FOXC1 SAMD4A
LDLR AMIGO3 GZF1 ZFHX4 IST1 AHCTF1 NOX4 TRERF1 EIF3J EGR3 FGF7 CLLU1 COPS6 INCENP CHAF1A TRAF3 DOCK4 ZCCHC8 ELAVL1 AEBP2 CTNNA1 MOG POGZ MRPS25 GALC
PRKAA2 TMT1A RGS7BP CHPF HIPK2 DELE1 TRAF4 SIK3 MIB1 ARNT RUBCN ATRX DCLK1 BHLHE22 MAF IMPG2 SS18L1 CREB5 RAB2A RAB11FIP2 ZFP1 SRP72 EIF4E LDLRAD2 KIF3A
MMP19 DPH6 QTMAN ABCC9 SRSF3 STK24 YAF2 FUT8 HMGN2 ARHGEF12 SLC6A1 MTRF1L C1QTNF3 AGPS MTCL2 TENM1 MYEF2 CYB561D1 SUB1 UACA PGRMC2 BCL11B C1GALT1 CPEB4 UBOX5
SLC35E1 ELAVL3 CYYR1 TEX261 GRM5 FAM3A UBL3 ARL4C MACC1 CBL LRCH2 KATNAL1 ERI1 MEX3A CREBZF CREBRF CAMSAP1 NAP1L1 PGM3 CHD7 MEF2C KIAA1671 CCNT2 POU2F1 ERC1
TACC1 SNX27 ZNF248 SCNM1 TNFAIP8L2-SCNM1 NR3C1 CNP DLG3 DYRK2 SLC30A8 SH3BGRL2 FECH ZNF516 DCTN5 CEP350 GXYLT1 GRSF1 BSN PRKCA FOXN2 KIF1C ELMO1 TNRC6C SMCHD1 MCTP2
SP3 CNOT6L DCDC2 PLEKHA6 RAG1 CAMK2D KLF12 SHANK2 TMEM242 IPMK QKI TENT4B SPRY3 DPY19L4 THRB DCX SHE NF1 GPR180 PPM1F SLAIN2 SRRM4 ONECUT2 HYCC1 GABRA4
PPP1CB GJC1 ENTPD1 C3orf70 PARD3B RPS6KA6 LRCH1 TRPS1 CISD2 AFF2 PAG1 NFAT5 CDKN2B MCL1 LEPROT TBC1D15 KPNA4 FZD5 LPP CNTN2 COL8A2 ANAPC16 ELL2 ELK4 PTPRB
SETBP1 CLYBL ETV1 TPD52 ARFGEF3 GSK3B ICA1L SHC3 CDS2 LSAMP SSR1 SYNRG FBXL18 NXPH3 NTRK2 PDK3 CDHR3 RAB8B SIRT5 CRTC1

Gene set: hsa-miR-4477a
Link: http://www.targetscan.org/cgi-bin/targetscan/vert_70/targetscan.cgi?mirg=hsa-miR-4477a
